# Gna15

Organism: Mus musculus
Source: miEAA, miRTarBase mature

microRNAs (3):
mmu-miR-3087-3p, mmu-miR-3110-5p, mmu-miR-5125
